GO term: nucleotide-activated protein kinase complex
Species: Canis lupus familiaris
Database: Gene Ontology annotations
Description: A protein complex that possesses nucleotide-dependent protein kinase activity. The nucleotide can be AMP (in S. pombe and human) or ADP (in S. cerevisiae).
Identifier: GO:0031588
Parent terms: is a intracellular protein-containing complex; is a protein kinase complex
Aspect: cellular component
Evidence codes: IBA biological aspect of ancestor; IEA electronic annotation

Genes annotated directly (4):
- PRKAR1A (protein kinase cAMP-dependent type I regulatory subunit alpha): part of, IEA
- PRKAA1 (protein kinase AMP-activated catalytic subunit alpha 1): part of, IEA
- A0A8I3RUN5: part of, IEA
- SESN2 (sestrin 2): colocalizes with, IEA

Genes annotated directly: part of, IBA; IEA (6):
PRKAA2, PRKAB1, PRKAB2, PRKAG1, PRKAG2, PRKAG3
